# KYSE410_OESOPHAGUS

Organism: Homo sapiens
Source: Harmonizome dataset CCLE Cell Line Proteomics
Set type: cell line
Association: gene-cell line associations by differential expression of genes across cell lines
Measurement: protein expression by mass spectrometry

Esophageal Squamous Cell Carcinoma cell line (Cancer Cell Line Encyclopedia)

Genes (346):
SH3BP4, DCAF11, FRS2, MED18, PTPRC, SRSF8, TSLIG2, ZNF646, KIF1A, IL17RA, CEMIP2, TBC1D9B, LIPT2, SLITRK6, RRAGD, MED31, CPT1A, CCDC14, SMARCA2, TMEM65, SPPL2B, ACAD10, SLC25A11, TADA3, KDF1,
PGK2, EIF2AK3, AP5B1, PRPF38B, SPCS2, GNG4, NUP214, RGS19, SRGAP3, ANTKMT, TMEM45B, FAT3, ARID3B, FMN1, ABCB6, SRPX, CGAS, ACIN1, ZMYM4, PMS1, ATE1, PAK1, INTS2, HLA-DRB1, PIGK,
ARHGAP11A, HARS2, LARP7, RBM34, LGALS9C, CSDE1, RTCB, GOLGA2, HPCAL4, PTBP1, AARS1, RMDN3, FLNC, SACK1H, MDN1, MBD6, RAB30, DESI1, CCDC126, SUV39H2, TRAPPC13, PLCB3, AFG2A, GET1, PPIB,
HNRNPUL2, CDC16, MRS2, GMPR2, MYH7B, SLC30A6, SPATA20, PPP2R5D, SFXN2, ART4, CCM2, MPP1, UBLCP1, ALDH7A1, SGTB, UAP1L1, APEH, FAM20B, LEF1, ZNF512, EXOC7, SLC52A1, LANCL2, VEGFA, LANCL1,
GGT7, TMED10, FHOD1, DCAKD, ZNF446, SPIN2B, SLC39A8, CALD1, TWNK, ATP5IF1, MRPL46, HLA-A, PDLIM3, UBASH3B, ATP6AP2, ALDOA, SRPRA, SFXN4, MRPL30, CENPK, NOC2L, PRMT2IP, CD109, CCT2, NCALD,
BMP2K, DAPK3, CHTOP, ADAT3, SAC3D1, ABHD12, TTC39B, HERC4, C10orf88, NIP7, ALS2, NFIX, SGSH, EZH1, RAB6C, DMAC2, PFKM, PIP4K2B, TFR2, TLN1, MCM4, POLR1F, NUDC, SEC24D, VPS33B,
PRKAG1, SAV1, DKK1, FSCN1, CRTC1, FAM204A, SNX4, METAP1, MTRFR, CDK7, ARHGAP45, BRAT1, CASP3, SRSF11, SNU13, AURKAIP1, MEST, PEX2, TM9SF4, UBE4B, HS1BP3, RBM45, ARHGAP1, C2orf76, AK4,
TRIM9, SPECC1, GSPT2, ATP1A4, RBMY1B, SLC16A1, ARHGAP35, ZNF146, NECTIN3, ALCAM, SPNS1, SUSD5, EPB41L5, CPSF6, CFL1, ARMCX3, MPLKIP, EDEM3, DEAF1, B3GNT3, GID4, CCDC175, TARS3, TNFRSF10A, CPSF7,
MRPS31, EARS2, MDH2, LRPPRC, LDAF1, PGGT1B, EEF2, NOC4L, SLIT1, C5orf15, PNISR, ATG4C, OTUD3, SHMT2, ATAD2, AXL, PEX26, SEPHS1, HTT, KNTC1, BMS1, NLRP6, SLC8A1, LYSMD3, BCAS2,
HEATR6, KARS1, RDH14, PNN, LMNB2, TMX1, ZFYVE9, EFR3A, SQOR, EIF2AK2, SMAD9, IMPDH2, MYEF2, PPP5C, MSL1, RPS7, ERCC1, CCAR2, UBE4A, STXBP1, TAF9B, PXMP4, RFTN1, HERC2, PHKB,
SALL1, RANBP1, DIMT1, OXA1L, DYSF, MORF4L2, PARG, ADAT2, CCDC51, GFUS, NBL1, ALDH18A1, SPG7, PRNP, IGF2BP2, H3-3A, CCDC106, COPB2, ATRAID, MRPL34, BACC1, PAXBP1, SUPV3L1, USP7, ING4,
RPS6KA1, MRPL40, CYP20A1, CCDC47, DHX15, BCL11A, ACAA1, AFF3, GNE, CPPED1, GABARAPL1, ERLIN2, SELENOO, INTS4, TAX1BP1, RPS11, DHCR7, KHSRP, RACGAP1, POLR3C, CNGB1, LYN, NOVA2, SNX17, APEX2,
YDJC, ROMO1, BRIX1, DHRS2, NUCLEOLIN, PFN2, APH1A, CCDC12, TOP2B, CDYL, GOLGB1, DPY19L1, BOD1, SGSM3, PTMS, VAPA, LIMS1, BRAP, PDZD11, SDCBP2, AMH, TTC14, SNX16, DHFR, C1orf35,
PRPF39, ISG15, PHYKPL, MAP1LC3A, ITGA2, AP3M1, CTU2, NCOA2, IFT88, EXOC6, FASTKD5, GNL1, ANXA1, CXXC5, COXFA4L3, NCAPD3, SEC23A, SPIN4, RRM2, STIP1, NAE1

Link: https://depmap.org/portal/cell_line/KYSE410_OESOPHAGUS
